# axo-dendritic transport

Organism: Homo sapiens
Source: Gene Ontology annotations
Aspect: biological process
Evidence codes: IBA biological aspect of ancestor; IEA electronic annotation; IMP mutant phenotype; ISS sequence or structural similarity; TAS traceable author statement

The directed movement of organelles or molecules along microtubules in neuron projections.

Genes annotated directly (4):
- APBA1 (amyloid beta precursor protein binding family A member 1): involved in, TAS PMID:9822620
- APP (amyloid beta precursor protein): involved in, ISS
- KIF3B (kinesin family member 3B): involved in, IEA
- SPG11 (SPG11 vesicle trafficking associated, spatacsin): involved in, IMP PMID:24794856; IBA

Further genes annotated to more specific terms (76):
- ARMCX1 (armadillo repeat containing X-linked 1)
- NEFH (neurofilament heavy chain)
- AP3M2 (adaptor related protein complex 3 subunit mu 2)
- BLOC1S1 (biogenesis of lysosomal organelles complex 1 subunit 1)
- SYBU (syntabulin)
- KIFC2 (kinesin family member C2)
- ATG16L1 (autophagy related 16 like 1)
- AP3S2 (adaptor related protein complex 3 subunit sigma 2)
- KIF21A (kinesin family member 21A)
- MAP1A (microtubule associated protein 1A)
- ARL8B (ARF like GTPase 8B)
- KIF1C (kinesin family member 1C)
- RAB21 (RAB21, member RAS oncogene family)
- TRAK1 (trafficking kinesin protein 1)
- KIF1B (kinesin family member 1B)
- ATG5 (autophagy related 5)
- ARL8A (ARF like GTPase 8A)
- DLG2 (discs large MAGUK scaffold protein 2)
- HNRNPU (heterogeneous nuclear ribonucleoprotein U)
- KIF4A (kinesin family member 4A)
- RAB17 (RAB17, member RAS oncogene family)
- HAP1 (huntingtin associated protein 1)
- RAB27B (RAB27B, member RAS oncogene family)
- AP3B2 (adaptor related protein complex 3 subunit beta 2)
- KIF1A (kinesin family member 1A)
- AP3B1 (adaptor related protein complex 3 subunit beta 1)
- MGARP (mitochondria localized glutamic acid rich protein)
- AP3D1 (adaptor related protein complex 3 subunit delta 1)
- TRAK2 (trafficking kinesin protein 2)
- BLOC1S5 (biogenesis of lysosomal organelles complex 1 subunit 5)
- SNAPIN (SNAP associated protein)
- WASF1 (WASP family member 1)
- TRIM46 (tripartite motif containing 46)
- TMEM108 (transmembrane protein 108)
- KIF5A (kinesin family member 5A)
- ARMCX2 (armadillo repeat containing X-linked 2)
- TERF2 (telomeric repeat binding factor 2)
- BLOC1S2 (biogenesis of lysosomal organelles complex 1 subunit 2)
- SPAST (spastin)
- MECP2 (methyl-CpG binding protein 2)
- SFPQ (splicing factor proline and glutamine rich)
- KIF17 (kinesin family member 17)
- KIFAP3 (kinesin associated protein 3)
- HIF1A (hypoxia inducible factor 1 subunit alpha)
- OPA1 (OPA1 mitochondrial dynamin like GTPase)
- KIF5B (kinesin family member 5B)
- BLOC1S6 (biogenesis of lysosomal organelles complex 1 subunit 6)
- SOD1 (superoxide dismutase 1)
- ARMCX6 (armadillo repeat containing X-linked 6)
- ARMCX3 (armadillo repeat containing X-linked 3)
- KIF5C (kinesin family member 5C)
- MAPK8IP3 (mitogen-activated protein kinase 8 interacting protein 3)
- BLOC1S3 (biogenesis of lysosomal organelles complex 1 subunit 3)
- STAU2 (staufen double-stranded RNA binding protein 2)
- DYNC1H1 (dynein cytoplasmic 1 heavy chain 1)
- HSPB1 (heat shock protein family B (small) member 1)
- HDAC6 (histone deacetylase 6)
- MAPT (microtubule associated protein tau)
- STAU1 (staufen double-stranded RNA binding protein 1)
- DST (dystonin)
- ACTR10 (actin related protein 10)
- NETO1 (neuropilin and tolloid like 1)
- DTNBP1 (dystrobrevin binding protein 1)
- KIF3A (kinesin family member 3A)
- TMEM230 (transmembrane protein 230)
- FLOT2 (flotillin 2)
- ARMC10 (armadillo repeat containing 10)
- PURA (purine rich element binding protein A)
- AP3M1 (adaptor related protein complex 3 subunit mu 1)
- AP3S1 (adaptor related protein complex 3 subunit sigma 1)
- HSBP1 (heat shock factor binding protein 1)
- KIF2A (kinesin family member 2A)
- BLOC1S4 (biogenesis of lysosomal organelles complex 1 subunit 4)
- RABGEF1 (RAB guanine nucleotide exchange factor 1)
- NEFL (neurofilament light chain)
- PAFAH1B1 (platelet activating factor acetylhydrolase 1b regulatory subunit 1)

Identifier: GO:0008088
Parent terms: is a transport along microtubule
Child terms with annotated genes: axonal transport (63); dendritic transport (18); axo-dendritic protein transport (11)
